Organism: Rattus norvegicus
Source: Rat Genome Database Pathway Ontology annotations
Evidence codes: ISO sequence orthology

Genes annotated directly: ISO from SMPDB (33):
- Aqp1 (aquaporin 1)
- Aqp2 (aquaporin 2)
- Aqp3 (aquaporin 3 (Gill blood group))
- Atp1a1 (ATPase Na+/K+ transporting subunit alpha 1)
- Atp1a2 (ATPase Na+/K+ transporting subunit alpha 2)
- Atp1a3 (ATPase Na+/K+ transporting subunit alpha 3)
- Atp1a4 (ATPase Na+/K+ transporting subunit alpha 4)
- Atp1b1 (ATPase Na+/K+ transporting subunit beta 1)
- Atp1b2 (ATPase Na+/K+ transporting subunit beta 2)
- Atp1b3 (ATPase Na+/K+ transporting subunit beta 3)
- Atp1b4 (ATPase Na+/K+ transporting family member beta 4)
- Clcnka (chloride voltage-gated channel Ka)
- Fxyd2 (FXYD domain-containing ion transport regulator 2)
- Nr3c2 (nuclear receptor subfamily 3, group C, member 2)
- Scnn1a (sodium channel epithelial 1 subunit alpha)
- Scnn1b (sodium channel epithelial 1 subunit beta)
- Scnn1g (sodium channel epithelial 1 subunit gamma)
- Slc12a1 (solute carrier family 12 member 1)
- Slc12a3 (solute carrier family 12 member 3)
- Slc12a6 (solute carrier family 12, member 6)
- Slc14a2 (solute carrier family 14 member 2)
- Slc1a1 (solute carrier family 1 member 1)
- Slc22a2 (solute carrier family 22 member 2)
- Slc22a6 (solute carrier family 22 member 6)
- Slc38a4 (solute carrier family 38, member 4)
- Slc3a1 (solute carrier family 3 member 1)
- Slc3a2 (solute carrier family 3 member 2)
- Slc6a20a (solute carrier family 6 member 20a)
- Slc7a5 (solute carrier family 7 member 5)
- Slc7a6 (solute carrier family 7 member 6)
- Slc7a7 (solute carrier family 7 member 7)
- Slc7a8 (solute carrier family 7 member 8)
- Slc7a9 (solute carrier family 7 member 9)

Pathway: chlorthalidone pharmacodynamics pathway
The pathway of chlorthalidone-target interaction and of the biochemical or physiological responses to drug. The drug blocks the sodium-chloride symporter and is used in the treatment of hypertension and as an adjuvant for treating edema. Genetic variations can cause differences in the response of the organism to the drug.
Identifier: PW:0002124
Parent terms: is a chlorthalidone drug pathway
